Organism: Homo sapiens
Source: miEAA, GO Annotations indirect mature

microRNAs (145):
hsa-let-7a-5p, hsa-let-7b-5p, hsa-let-7c-5p, hsa-let-7d-5p, hsa-let-7e-5p, hsa-let-7f-5p, hsa-let-7g-5p, hsa-let-7i-5p, hsa-miR-101-3p, hsa-miR-103a-3p, hsa-miR-1182, hsa-miR-1207-5p, hsa-miR-122b-3p, hsa-miR-1236-3p, hsa-miR-124-3p, hsa-miR-1255a, hsa-miR-1255b-5p, hsa-miR-1277-5p, hsa-miR-1285-3p, hsa-miR-1304-5p, hsa-miR-130b-3p, hsa-miR-144-3p, hsa-miR-155-5p, hsa-miR-15a-5p, hsa-miR-15b-5p,
hsa-miR-16-5p, hsa-miR-1825, hsa-miR-1827, hsa-miR-183-5p, hsa-miR-186-5p, hsa-miR-18a-3p, hsa-miR-190a-3p, hsa-miR-1915-3p, hsa-miR-192-5p, hsa-miR-193a-5p, hsa-miR-195-5p, hsa-miR-199a-5p, hsa-miR-199b-5p, hsa-miR-200c-5p, hsa-miR-202-3p, hsa-miR-203a-3p, hsa-miR-2053, hsa-miR-21-3p, hsa-miR-21-5p, hsa-miR-2113, hsa-miR-215-5p, hsa-miR-218-5p, hsa-miR-223-5p, hsa-miR-2467-3p, hsa-miR-296-3p,
hsa-miR-296-5p, hsa-miR-30b-5p, hsa-miR-3120-5p, hsa-miR-3122, hsa-miR-3140-3p, hsa-miR-3187-5p, hsa-miR-326, hsa-miR-330-5p, hsa-miR-3664-5p, hsa-miR-3689d, hsa-miR-371a-5p, hsa-miR-371b-5p, hsa-miR-372-5p, hsa-miR-373-5p, hsa-miR-374b-5p, hsa-miR-377-5p, hsa-miR-378g, hsa-miR-3908, hsa-miR-3913-5p, hsa-miR-3924, hsa-miR-3934-3p, hsa-miR-424-5p, hsa-miR-4257, hsa-miR-4276, hsa-miR-4458,
hsa-miR-4486, hsa-miR-4500, hsa-miR-4506, hsa-miR-450a-1-3p, hsa-miR-455-3p, hsa-miR-4666a-3p, hsa-miR-4668-5p, hsa-miR-4714-5p, hsa-miR-4753-3p, hsa-miR-4763-3p, hsa-miR-4802-5p, hsa-miR-486-3p, hsa-miR-497-5p, hsa-miR-5002-5p, hsa-miR-500a-3p, hsa-miR-501-3p, hsa-miR-5011-5p, hsa-miR-502-3p, hsa-miR-510-3p, hsa-miR-511-3p, hsa-miR-513a-5p, hsa-miR-514a-5p, hsa-miR-5189-5p, hsa-miR-5190, hsa-miR-526b-5p,
hsa-miR-548c-3p, hsa-miR-550a-3p, hsa-miR-550b-2-5p, hsa-miR-550b-3p, hsa-miR-552-5p, hsa-miR-5571-5p, hsa-miR-569, hsa-miR-578, hsa-miR-590-3p, hsa-miR-6086, hsa-miR-612, hsa-miR-616-5p, hsa-miR-635, hsa-miR-6499-3p, hsa-miR-6507-5p, hsa-miR-6510-3p, hsa-miR-6513-5p, hsa-miR-6515-3p, hsa-miR-6516-3p, hsa-miR-6516-5p, hsa-miR-6716-5p, hsa-miR-6724-5p, hsa-miR-6764-5p, hsa-miR-6765-5p, hsa-miR-6773-5p,
hsa-miR-6774-5p, hsa-miR-6776-3p, hsa-miR-6798-5p, hsa-miR-6804-3p, hsa-miR-6805-5p, hsa-miR-6807-5p, hsa-miR-6808-5p, hsa-miR-6809-3p, hsa-miR-6838-5p, hsa-miR-6844, hsa-miR-6851-3p, hsa-miR-6851-5p, hsa-miR-6860, hsa-miR-6888-3p, hsa-miR-6893-5p, hsa-miR-887-5p, hsa-miR-92a-3p, hsa-miR-93-5p, hsa-miR-940, hsa-miR-98-5p

microRNA set: N-terminal peptidyl-methionine acetylation (GO:0017196)
